casein
Homo sapiens, Harmonizome dataset GeneRIF Biological Term Annotations

Set type: biological term
Association: gene-biological term associations from literature-supported statements describing functions of genes
Measurement: association by literature curation

Genes (100):
ADAP1, APC, API5, ARR3, BMAL1, BMP15, BRD3, C3, CARD9, CASP2, CD163, CD5, CDC25A, CDH1, CDK11B, CDK5, CERT1, CLIP1, CLPX, CRY1, CSN1S1, CSNK1A1, CSNK1D, CSNK1E, CSNK1G1,
CSNK2A1, CSNK2A2, CSNK2B, CTNNB1, DBNDD2, DCK, EGFR, FADD, FAM20C, GDF9, GMNN, GSK3B, HDAC2, HP, HTT, HUS1, IFNAR1, IFNG, INS, IP6K2, JADE1, KCNIP3, MAPK14, MAPT, MARVELD2,
MDC1, MDM2, MIR155, MTOR, MYH9, NFATC2, NFE2L1, NFKB1, NME1, NPHP1, OCLN, PACS1, PACSIN1, PCSK9, PDCD1, PER1, PER2, PGR, PHB2, PLD2, PLK1, PPARGC1A, PPP1R14A, PPP5C, PPP6C,
PRKN, PRMT5, PROC, PROS1, PTEN, PTHLH, RAPGEF2, RIGI, RPS6, RPS6KB2, RTN4, RXRA, SCNN1A, SLC3A2, SLK, SNCA, SNCAIP, SRC, TARDBP, TIAM1, TNFSF10, TP53, TYMS, VHL, XCR1
